Transcription factor: ZNF175 (zinc finger protein 175)
Species: Homo sapiens
Database: ChEA3 tissue library, liver
Content: genes co-expressed with the factor in samples of this tissue

Co-expressed genes (300):
NBAS, LXN, TFRC, ASIC4, BMP2K, PHF6, ATP11B, CRYBA4, RHAG, SIGLEC6, USP15, EPS15, H2BC27P, DPY19L2P1, H1-3, JARID2, KIT, PPIP5K2, SLC25A37, H3C4, ZGRF1, H1-4, KCNH2, ANK1, CFAP77,
SYCP2L, ITGA4, H2AC18, H1-2, KBTBD8, SPTA1, IL9R, SLC25A21, TAF4B, QTRT1P1, HLTF, H1-5, WSCD2, SPN, RSL24D1P8, VWA5A, HBBP1, USP24, SOFU1, ATP6V0A2, ST8SIA6, CENPE, ALS2, SNX18P7, HPGDS,
CNRIP1, EPB41, RIF1, SACK1A, GCM2, RP11-107K17.2, RP11-20B24.3, LDB1, MAS1LP1, HMGB3P27, OR2AT4, H2BC14, SPTB, HK1, CLCN3, DPRXP1, RFESD, ITM2BP1, WNK3, ERFE, TRIM67, RNF144A, DCP2, RP11-549L6.2, AMMECR1,
KNL1, RP11-474L11.5, GPR52, AGPAT5, SLC25A14P1, USP32, SEPTIN14P12, TANC1, GAPVD1, PLCG2, BTRC, USP44, PRG2, GAD1, RP11-575G13.2, CCP110, HBG2, IFNK, MORC3, MTREX, RP11-506H20.2, RP4-814D15.1, RP13-228J13.6, DNAJC6, BRCA2,
XK, RP11-432B6.1, ADD2, CLCN4, GCSAML, POLQ, CPOX, PLK4, RAPGEF2, H2BC9, TAFA2, MIS18BP1, RP11-381E24.4, CTB-78O21.1, SHLD2P2, AC004381.6, RP11-454L9.2, XPO4, LMO2, ZNF850, NPAT, NTRK1, RP11-673E1.3, NRSN1, TAL1,
SPATA9, SP4, STXBP5, HAUS6, KREMEN1, HBS1L, PRG3, SENP6, BCAT1, KIF5A, CELA2B, ZNF8-ERVK3-1, KATNBL1P3, AC005477.1, AFG2A, UBAC1, MDN1, GBGT1, ATM, CDC27, UBR1, TMPO, ARMC8, ANKRD18B, DCAF13P3,
BLM, WDHD1, DPY19L2, IARS1, ASPM, DHX9, ABCC4, GAB1, TMED8, CCDC144CP, AKAP4, PDIK1L, RP11-381E24.1, ATP1B4, ICAM4, ARHGAP19, AC073850.6, RP11-177N22.2, ZNF451, SDHCP3, UROS, H2AC21, GALNT10, SMARCAD1, FBXO5,
YOD1, MCM10, RPL27P12, LARS1, RPL7AP10, CEP192, GUCY2F, PIKFYVE, KIF18A, LIN54, ERMAP, KEL, SEC22C, CPA3, HMGB1P30, RANBP2, RLIM, SNRPGP18, ARL4A, VRK1, KIF20B, KCTD9P1, HMGN1P8, CENPU, GTF3C3,
RBL1, TAS2R63P, CSNK1G2P1, RP11-65B23.5, ATP7A, CENPF, KIF15, RP11-174F8.1, TAS2R46, ABRAXAS1, H4C5, COX6CP13, HEATR1, LBR, H2BC12, PLLP, TAS2R64P, ERI1, DCUN1D1, DLGAP5, CD36, NCAPG, MMS22L, RP11-430C7.2, TAS2R19,
FANCB, KNTC1, RP11-481A20.10, DBF4, JAK2, MATR3, ZNF207, PIP5K1B, RPS29P22, GS1-165B14.2, AC002366.3, SMC2, GYPC, NDUFA5P2, ATP5MFP1, PPP1R12A, VN1R42P, RP11-209D20.2, STRN, LRBA, AC002400.1, KIF11, CHRNG, RP11-673D15.9, RP11-293A21.2,
PROKR1, NUDT4B, NUDT4P2, KIF14, ORC1, DDX18P5, CCNA2, WRN, INTS2, CDK15, CEP295, RP11-255A11.4, KNOP1P2, RP11-539E17.3, OSBPL8, FUBP1, BNIP3P38, TPR, GYPB, MFHAS1, CENPI, HMGB3P14, CPSF2, COL6A5, RP11-95I19.1,
KLHDC8A, RPSAP13, RP3-425C14.6, CA8, RP11-278C7.2, FRYL, EXOSC9, IFT80, ANKRD27, RP11-95I19.2, SRSF1, RP11-797J4.1, PDS5A, CENPC, ESCO2, TRIM59, GYPE, H4C11, BACH1, AC002543.2, YAP1P1, GAB3, ATG14, ASCC3, TTK
